GO term: 3-demethoxyubiquinone 3-hydroxylase (NADH) activity
Species: Mus musculus
Database: Gene Ontology annotations
Description: Catalysis of the reaction: a 5-methoxy-2-methyl-3-(all-trans-polyprenyl)benzoquinone + NADH + O2 = a 3-demethylubiquinone + NAD+ + H2O.
Identifier: GO:0160224
Synonyms: 5-methoxy-2-methyl-3-(all-trans-polyprenyl)benzoquinone,NADH:oxygen oxidoreductase (5-hydroxylating) activity
Parent terms: is a oxidoreductase activity, acting on paired donors, with incorporation or reduction of molecular oxygen, NAD(P)H as one donor, and incorporation of one atom of oxygen
Aspect: molecular function
Evidence codes: EXP inferred from experiment; IBA biological aspect of ancestor; IEA electronic annotation; ISO sequence orthology; ISS sequence or structural similarity

Genes annotated directly (1):
- Coq7 (demethyl-Q 7): enables, EXP PMID:20923139; IEA; ISS; IBA; 1 more
